Organism: Homo sapiens
Source: Human Phenotype Ontology gene annotations

Genes with this phenotype in their diseases (3):
- CFTR (CF transmembrane conductance regulator): cystic fibrosis (OMIM:219700, 21/49)
- FCGR2A (Fc gamma receptor IIa): cystic fibrosis (OMIM:219700, 21/49)
- TGFB1 (transforming growth factor beta 1): cystic fibrosis (OMIM:219700, 21/49)

Phenotype: Salty tasting skin
Skin tastes marked salty without an obvious explanation such as heat or exercise. This finding can be observed in infants with cystic fibrosis.
Identifier: HP:6000725
Parent terms: is a Abnormal skin physiology
